Disease: trichodontoosseous syndrome
Species: Drosophila melanogaster
Database: Alliance of Genome Resources disease annotations
Description: A syndrome characterized by curly kinky hair at birth, enamel hypoplasia, taurodontism, thickening of cortical bones and variable expression of craniofacial morphology that has material basis in heterozygous mutation in the DLX3 gene on chromosome 17q21.33.
Identifier: DOID:0111565
Synonyms: TDO; TDO syndrome; tricho-dento-osseous syndrome
Parent terms: is a autosomal dominant disease; is a syndrome; is a hair disease; is a dental enamel hypoplasia; is a Craniofacial Abnormalities
Evidence codes: IEA electronic annotation

Associated genes (1):
- Dll (Distal-less): implicated via orthology, IEA based on DLX3 (Hsa)
